Compounds and their targets, DrugCentral
Organism: Bothrops asper

nitrofurazone: Snake venom metalloproteinase Bap1 (P83512; pIC50 4.06; enzyme)
phenazopyridine: Snake venom metalloproteinase Bap1 (P83512; pIC50 4.27; enzyme)
